Organism: Mus musculus
Source: Alliance of Genome Resources disease annotations
Evidence codes: IEA electronic annotation; TAS traceable author statement

Associated genes (3):
- Dhx37 (DEAH-box helicase 37): implicated via orthology, IEA based on DHX37 (Hsa)
- Sry (sex determining region of Chr Y): implicated via orthology, IEA based on SRY (Hsa)
- Dhh (desert hedgehog): implicated, TAS (Dhh<tm1Amc>) PMID:11090455 | implicated via orthology, IEA based on DHH (Hsa)

Further genes annotated to more specific terms (20):
- Sox9 (SRY (sex determining region Y)-box 9)
- Alpi (alkaline phosphatase, intestinal)
- Zfpm2 (zinc finger protein, multitype 2)
- Cyp11a1 (cytochrome P450, family 11, subfamily a, polypeptide 1)
- Akr1c6 (aldo-keto reductase family 1, member C6)
- Akp3 (alkaline phosphatase 3, intestine, not Mn requiring)
- Alpl (alkaline phosphatase, liver/bone/kidney)
- Alppl2 (alkaline phosphatase, placental-like 2)
- Nr5a1 (nuclear receptor subfamily 5, group A, member 1)
- Akr1cl (aldo-keto reductase family 1, member C-like)
- Nr0b1 (nuclear receptor subfamily 0, group B, member 1)
- Cbx2 (chromobox 2)
- Akr1c21 (aldo-keto reductase family 1, member C21)
- Map3k1 (mitogen-activated protein kinase kinase kinase 1)
- Akr1c14 (aldo-keto reductase family 1, member C14)
- Akr1c18 (aldo-keto reductase family 1, member C18)
- Akr1c13 (aldo-keto reductase family 1, member C13)
- Akr1c20 (aldo-keto reductase family 1, member C20)
- Akr1c12 (aldo-keto reductase family 1, member C12)
- Akr1c19 (aldo-keto reductase family 1, member C19)

Disease: 46,XY complete gonadal dysgenesis
A gonadal dysgenesis that is characterized by a normal 46,XY karyotype along with a progressive loss of germ cells on the developing gonads of an embryo.
Identifier: DOID:14448
Synonyms: 46,XY DSD/46,XY CGD; 46 XY gonadal dysgenesis; 46, XY Gonadal Sex Reversal; 46,XY sex reversal; Pure Gonadal Dysgenesis 46,XY; Swyer Syndrome
Parent terms: is a gonadal dysgenesis; is a 46, XY Disorders of Sex Development
Child terms with annotated genes: congenital adrenal insufficiency (1); 46,XY gonadal dysgenesis with minifascicular neuropathy (1); 46,XY sex reversal 6 (1); 46,XY sex reversal 9 (1); 46,XY sex reversal 3 (1); 46,XY sex reversal 8 (9); 46,XY sex reversal 7 (1); 46,XY sex reversal 10 (1); 46,XY sex reversal 5 (1); 46,XY sex reversal 2 (1); 46,XY sex reversal 1 (1); gonadoblastoma (4)
